Organism: Candida parapsilosis CDC317
Source: Gene Ontology annotations
Aspect: molecular function
Evidence codes: IEA electronic annotation

Genes annotated directly (2):
- AAH1: enables, IEA
- CPAR2_211870: enables, IEA

Further genes annotated to more specific terms (3):
- CPAR2_300150
- NAG1 (Nag1p)
- CPAR2_207670 (uncharacterized protein)

GO term: deaminase activity
Catalysis of the removal of an amino group from a substrate, producing a substituted or nonsubstituted ammonia (NH4+/NH2R).
Identifier: GO:0019239
Parent terms: is a hydrolase activity, acting on carbon-nitrogen (but not peptide) bonds
Child terms with annotated genes: adenosine deaminase activity (2); glucosamine-6-phosphate deaminase activity (1)
